Organism: Mus musculus
Source: DIANA-TarBase v9

Targets supported by HITS-CLIP (9):
- Il2ra (interleukin 2 receptor, alpha chain)
- Rsf1 (remodeling and spacing factor 1)
- Herc2 (HECT and RLD domain containing E3 ubiquitin protein ligase 2)
- Bmp2k (BMP2 inducible kinase)
- Arhgef2 (Rho/Rac guanine nucleotide exchange factor 2)
- Tnrc6a (trinucleotide repeat containing 6a)
- Lrpprc (leucine-rich PPR-motif containing)
- Zeb1 (zinc finger E-box binding homeobox 1)
- Wars1 (tryptophanyl-tRNA synthetase1)

microRNA: mmu-miR-6401
